Organism: Homo sapiens
Source: ChEA3 tissue library, upper GI
Content: genes co-expressed with the factor in samples of this tissue

Co-expressed genes (300):
AC234582.2 RP11-1070B7.2 UGT2A3 ADGRA2 RP11-259G18.2 TBC1D3C LYZ PCDHA8 NKX6-3 HNRNPA1P65 CLCA1 KCNK16 CTSE APOA4 CLDN2 FOXP4 PNMA6B MEP1A MTND4P20 TSPAN8 GOLM1 GPR31 CDHR5 UNC5CL DASS-161H22.6
MOGAT2 COL27A1 PDX1 RPS16P9 MUC3A DMBT1 MUC13 CDH17 WDR6 AC234582.1 KIF12 RP1-241P17.4 SI CPA1 SPANXN3 ATP4A CENPVL3 LENG8 SLC6A19 ACE2 GPR119 BX842568.2 CTAGE11P APOC3 APOA1
MTTP GJB1 TRIM50 VSIG2 HMGCS2 CAPZA3 TAS2R6P MEIS3P2 MUC6 NOTUM ENPP7 BTNL3 GATM HPN KB-1269D1.8 ISX ERICH4 TMEM82 RP11-162O14.1 RP11-162O14.2 RP11-958N24.2 MYO15B MMD2 ATP4B DUSP8P1
ANPEP LGR5 ACTG2 MRPS21P1 CHGA MKRN4P ERGIC1 PARP4P1 GLRA4 RP11-468N14.6 JUN CTD-2005D20.1 OTC HTR1B RBP2 FMOD MYO1A RP11-514P8.7 GIP RP11-446H18.1 HABP2 CLDN18 CICP8 EEF1G GCG
RPS17P8 AC006116.22 MUC5AC SOAT2 AC005740.3 SLC25A5P1 SLC4A4 SLC60A1 RBBP4P3 ALDOB PLA2G12B CTD-2545G14.7 CFTR HNF4A GPA33 OTOF NR1H4 RP11-671M22.4 SULT1C2 CBY3 VIL1 LSR SLC2A2 CFI INS
MAMDC4 MMP15 LL0XNC01-240C2.1 ANXA13 SLC39A5 KRT28 APOBEC1 SELENOP SLC15A1 SRRM2 AQP10 IL33 MTCYBP22 CTSLP1 VILL MYRF AC255361.1 TKTL2 OR5G5P SMYD1 RP11-350E12.4 RUSF1 CLIC5 RNF128 H2AB1
MTND4P12 UNC93A RP3-366N23.4 DDC ALPI HPGD RP11-259G18.3 MTND5P30 GOLGA2P3Y CGN EEF1GP1 SOX9 ADAMDEC1 ZNF840P SBK2 HID1 RP11-467L19.8 FEV CPS1 CLPS RP11-707O23.5 GGTLC5P ANXA10 CD164 CD8B2
LASP1 MLNR RP11-589F5.4 PBX2 ITLN1 KCNJ16 CBLIF GS1-304P7.2 RP11-40A7.2 VSIG1 NR1I2 GOT2P3 CTDSP1 EEF2 CARNS1 ZNF849P SERPINA4 C2orf72 RP11-735A19.3 VN1R48P GPS2P1 CYCSP34 SLC5A9 PSCA AOC1
PPIAP22 RP11-863K10.4 ADH1C PBLD SIDT2 ACSS1 CCNL2 NSUN5P1 RP11-359E7.3 ADCY6 CCKAR THRA UBE2HP1 P2RX1 NPC1L1 SLC44A4 RPS3AP52 MUC5B SEL1L3 TIFAB RNF5P1 RHOXF1 SIK2 MYLKP1 DAPK1
ALDH1A1 FAM106C ITM2C MTND6P21 APP EMID1 FZD5 SLC28A2 RPL3P2 TMEM207 HNRNPH1 OR6L2P OR9A3P SEMA4G PLEKHH1 AQP12B ADH5P2 CTDSP2 PTBP1P RAP1GAP2 ADRA2A ACNATP RP11-342M1.6 GATA5 DDAH1
UGT2B15 ANXA4 STK25P1 ZMIZ2 SLC17A9 VDAC1P2 SNRNP70 CREB3L1 QSOX1 RP11-407N17.3 AC087499.5 MLLT6 EIF4A2P4 MTND2P28 STARD10 BNIP3P9 EGR1 AC016739.2 PRRC2A RPS2P46 TMEM63A ANXA6 REC8 CYP2S1 EEF1A1P29
HLA-DRB7 CHD3 LRP5 CYCSP51 SLC7A7 FOXA3 NXPH1 CLRN3 RP11-468N14.7 ZFP36L2 MIMS3P GLULP3 ST6GALNAC1 DDX17 LCN8 ONECUT2 MGAM2 AC016708.2 AQP12A CDHR2 CTD-2126E3.5 ATN1 KEL SST PROM1

Transcription factor: HMX3 (H6 family homeobox 3)
